SP7 (Sp7 transcription factor)
Homo sapiens, ChEA3 tissue library, upper GI

Content: genes co-expressed with the factor in samples of this tissue

Co-expressed genes (300):
SPATA22 RP11-449I17.9 PIGFP1 AC012306.2 LLNLF-18A12.1 RP11-32A1.2 RBBP4P5 OR13D3P SPIC RP11-10I6.2 MANSC4 RP11-430K21.2 TRGC2 RP11-64K10.1 RP11-1084J3.3 NCR3 GGTLC3 AC069063.1 MRPS33P2 RP5-944M2.4 AC117947.1 RP11-96K14.1 DCAF13P2 RP11-76E16.2 RP11-307N16.7
RP11-212D19.5 RP11-55C6.1 ASB9P1 OR6W1P KIR2DL3 IGHV1-45 AC135999.2 OR5D17P H4C10P RP11-176H8.3 RP11-365O16.1 HLA-DPA3 RP11-207F8.1 RP11-97F8.1 RPS3AP14 VN1R84P RP4-603I14.3 RP11-432M8.1 SPATA31D5P HLFP1 LY6G6F RP11-107C10.1 POLHP1 GMFBP1 UTF1
RP11-29H23.6 RP11-379B18.1 RP11-5P18.1 GDF3 KRT18P33 SLC35E1P1 MEIKIN NDUFAB1P1 ITIH6 RP11-18B16.1 CTD-2342N23.2 KRT25 RBP5 ELOCP28 RP11-1030E3.2 RP11-756G12.1 RP11-244C20.2 SMARCE1P1 PTGES3P2 LSM3P2 RP13-210D15.1 RP11-74B21.1 GOLGA6L2 SPMIP2 PLET1
RP11-402G3.4 TRBV23-1 RP11-181D18.4 AC092642.1 ASCL5 FDPSP5 SPACA5 RP11-197B12.1 SCGB2B3P EIF4BP5 CRYBB1 SRSF9P1 PRSS42P OR7A15P AC007237.2 C16orf96 RP11-125A15.3 RP11-169K19.1 SPATA45 ABHD17AP3 RP11-586D5.3 NUTF2P7 RNF151 AC011406.2 PCOTH
RP11-1148O4.1 OR5BJ1P AC012065.5 KLF2P3 SNRPCP16 KRTAP13-3 RP11-16E18.1 SEM1P1 ECRG4 RP11-535M15.2 GZMH SNX18P25 FAM90A25P AC016700.4 CD300LF RP11-108B14.1 AC016831.5 GPHA2 H2AC15 RP11-302F12.2 RP1-169K13.3 IGFALS OR52E3P DLEU7 RPL31P3
PTPN2P2 MTND5P9 SRP72P1 CYB5AP4 AC114783.1 RP3-461F17.1 CD247 GNRH2 CTD-2325A15.3 KRT72 CLIC4P3 RPS15AP5 SLC5A11 RP4-631H13.4 RP11-676F20.2 TNFRSF8 TRBJ1-5 CTC-788C1.2 RP11-227H4.1 TBC1D10C CFHR4 PTPRCAP AC132008.1 CLEC1B CXCR3
MTCO1P43 RP11-60E8.4 GABRD PRSS30P DKK4 RP11-306K13.1 H2AC10P RPL18P10 TRBC1 AC093162.3 RP11-466C23.5 HLA-DOB RP11-174O3.4 SLC4A9 PSMD10P3 RPL23AP88 AC111155.1 RP11-95M15.2 RP11-346C16.4 RP11-291L19.1 TAF9BP1 AL022237.3 CYP51A1P1 TIMM17BP1 SLC22A1
RP11-638I2.10 MRPL9P1 SPATA31C1 TGIF2LY MTND4LP9 SNRPEP5 TATDN1P1 RP5-892G5.2 CX3CR1 MTCYBP13 BTF3P9 RP11-24M17.3 KRT8P26 KLRF2 RPL12P43 BTBD9 HLA-DRB8 PGAM1P6 CD300C RP5-862P8.3 HIGD1AP11 MRPL15P1 RP11-114H24.4 RP11-331N16.1 H3P26
CTD-2037K23.1 UGT2B24P ATP5MGP5 RWDD2B PHB1P1 RP11-350E12.6 OR7C1 MT1XP1 RP11-77I22.4 RPL7P8 BANF1P2 MTCO3P45 RP11-318G8.1 RPL17P35 LIMS4 XXCOS-LUCA11.5 RP11-718L23.1 RP11-597A11.3 AC002553.4 RP11-17G11.1 KLHL38 CD3D PF4 CH507-236L23.5 CTC-232H10.1
AC009474.1 RP11-126O22.1 CISD1P1 HNRNPDLP2 RP11-500M10.1 CICP12 RPL9P30 BLOC1S5-TXNDC5 MRPS21P3 TDGP1 MTCO3P24 RP11-76E17.1 RP11-397E7.2 AC012078.2 TERT RP11-372K20.1 SLED1 FCN1 HCG4P8 CIAPIN1P FCRL6 RP11-719L21.1 RP11-613F22.6 TRIM43 RP11-562I5.2
TREML1 RP11-263F14.3 OR7E100P ELOCP29 CTC-470C15.1 AC114776.1 LAP3P1 SNRPGP5 RP11-463C8.5 DSTNP4 TATDN2P1 RP11-263C24.3 NTSR2 AC104297.1 RP1-253B10.1 CCL14 AC007679.1 LILRB2 CH17-8C20.5 OR52N2 DUSP5P1 RP11-435O11.5 GLYATL1P1 RP5-866L20.2 RP11-589F5.4
CD52 AC097523.3 H4C7 PPIAP26 RPL7P56 OXT GM2AP2 RP11-379F4.1 TPT1P14 VN1R38P UNC93A SAR1A NKG7 RPL19P11 LILRP1 HSF5 RP1-15D7.1 CXCL14 SNRPEP3 RPS27P14 RP11-400G3.3 PRB3 TAC1 RP11-554D14.4 SOAT2
